epidermal cell differentiation
Drosophila melanogaster, Gene Ontology annotations

The process in which a relatively unspecialized cell acquires specialized features of an epidermal cell, any of the cells making up the epidermis.

Identifier: GO:0009913
Parent terms: is a epithelial cell differentiation; part of epidermis development
Child terms with annotated genes: epidermal cell fate specification (2); hair cell differentiation (49)
Aspect: biological process
Evidence codes: IBA biological aspect of ancestor; IMP mutant phenotype

Genes annotated directly (7):
- WASp (WASp): involved in, IMP PMID:16933974
- sha (shavenoid): involved in, IMP PMID:16933974
- m (miniature): involved in, IMP PMID:16933974
- CG13123 (uncharacterized protein): involved in, IBA
- ovo (ovo): involved in, IMP PMID:10421370; IMP PMID:12915226; IMP PMID:16933974; IBA
- sn (singed): involved in, IMP PMID:16933974
- f (forked): involved in, IMP PMID:16933974

Further genes annotated to more specific terms (47):
- SMC3 (Structural maintenance of chromosomes 3)
- flr (flare)
- tow (target of wingless)
- Rho1 (Rho1)
- fj (four-jointed)
- tsr (twinstar)
- mwh (multiple wing hairs)
- qua (quail)
- Mtl (Mig-2-like)
- app (approximated)
- Rap1 (Rap1 GTPase)
- spen (split ends)
- Cdc42 (Cell division cycle 42)
- trc (tricornered)
- ft (fat)
- zip (zipper)
- Mbs (Myosin binding subunit)
- Gli (Gliotactin)
- frtz (fritz)
- fry (furry)
- stan (starry night)
- yki (yorkie)
- Galphao (G protein alpha subunit o)
- cmb (combover)
- ds (dachsous)
- Vang (Van Gogh)
- ck (crinkled)
- vri (vrille)
- cora (coracle)
- LIMK1 (LIM domain kinase 1)
- Cip4 (Cdc42-interacting protein 4)
- in (inturned)
- dgo (diego)
- pk (prickle)
- scrib (scribble)
- ATP6AP2 (ATPase H+ transporting accessory protein 2)
- bon (bonus)
- Rbsn-5 (Rabenosyn-5)
- par-1 (par-1)
- Rac1 (Rac1)
- fw (furrowed)
- fz (frizzled)
- sqh (spaghetti squash)
- Rok (Rho kinase)
- Pgcl (Pepsinogen C-like)
- Nost (Nostrin)
- dsh (dishevelled)
